Organism: Saccharomyces cerevisiae
Source: YeastEnrichr library GO Biological Process 2018
Set type: genes annotated to a Gene Ontology biological process

Genes (10):
- CLN3 (cyclin CLN3)
- CLN2 (cyclin CLN2)
- CLB6 (B-type cyclin CLB6)
- CLB3 (B-type cyclin CLB3)
- CDC28 (cyclin-dependent serine/threonine-protein kinase CDC28)
- CLB2 (B-type cyclin CLB2)
- CLN1 (cyclin CLN1)
- CLB1 (B-type cyclin CLB1)
- CLB4 (B-type cyclin CLB4)
- CLB5 (B-type cyclin CLB5)

Gene set: regulation of cell proliferation (GO:0042127)
